Gene set: endocytosis (GO:0006897)
Species: Caenorhabditis elegans
Database: WormEnrichr library GO Biological Process AutoRIF
Set type: genes linked to the term through PubMed papers that mention both

Genes (53):
- ins-18 (INSulin related)
- pdr-1 (E3 ubiquitin-protein ligase parkin;RBR-type E3 ubiquitin transferase;Ubiquitin-like domain-containing protein)
- sid-3 (Tyrosine-protein kinase sid-3)
- sem-5 (Sex muscle abnormal protein 5)
- mlt-2 (ANK_REP_REGION domain-containing protein)
- atg-16.2 (Autophagic-related protein 16.2)
- epg-2 (Ectopic P granules protein 2)
- let-363 (Target of rapamycin homolog)
- sma-6 (Serine/threonine-protein kinase receptor sma-6)
- mlt-4 (ANK_REP_REGION domain-containing protein)
- mxl-2 (Max-like protein homolog 2)
- cdc-42 (Cell division control protein 42 homolog)
- pgl-3 (Guanyl-specific ribonuclease pgl-3)
- wee-1.3 (Membrane-associated tyrosine- and threonine-specific cdc2-inhibitory kinase wee-1.3)
- epg-7 (Autophagy-related protein 11 C-terminal domain-containing protein)
- pgl-1 (Guanyl-specific ribonuclease pgl-1)
- eat-3 (Dynamin-like GTPase OPA1, mitochondrial)
- skn-1 (BZIP domain-containing protein;Protein skinhead-1)
- dyn-1 (Dynamin)
- ttr-11 (Transthyretin-like family protein)
- nekl-2 (Serine/threonine-protein kinase nekl-2)
- nhr-62 (NR LBD domain-containing protein;Nuclear hormone receptor family member nhr-62)
- pha-4 (Defective pharyngeal development protein 4)
- ced-10 (Ras-related protein ced-10)
- ced-3 (Cell death protein 3 subunit p17)
- kin-1 (cAMP-dependent protein kinase catalytic subunit)
- fzo-1 (Transmembrane GTPase fzo-1)
- daf-16 (Forkhead box protein O)
- mlt-3 (SAM domain-containing protein)
- arf-6 (ADP-ribosylation factor 6)
- tald-1 (Transaldolase)
- daf-18 (Phosphatidylinositol 3,4,5-trisphosphate 3-phosphatase and dual-specificity protein phosphatase daf-18)
- daf-7 (Dauer larva development regulatory growth factor daf-7)
- daf-2 (Insulin-like receptor subunit beta;Protein kinase domain-containing protein;receptor protein-tyrosine kinase)
- ndk-1 (Nucleoside diphosphate kinase)
- sepa-1 (Protein sepa-1)
- dkf-1 (Serine/threonine-protein kinase dkf-1)
- nprl-2 (Nitrogen permease regulator 2)
- F21D5.3 (Multicopper oxidase;Plastocyanin-like domain-containing protein)
- lgg-1 (Protein lgg-1)
- nekl-3 (Serine/threonine-protein kinase nekl-3)
- fpn-1.1 (Solute carrier family 40 member)
- hlh-30 (Helix-loop-helix protein 30)
- vang-1 (Vang-like protein)
- rab-5 (small monomeric GTPase)
- rab-35 (Ras-related protein Rab-35)
- ced-7 (ABC transporter ced-7;ABC transporter domain-containing protein)
- mel-26 (Protein maternal effect lethal 26;Protein roadkill)
- mev-1 (Succinate dehydrogenase cytochrome b560 subunit, mitochondrial)
- unc-6 (Netrin unc-6)
- anmt-1 (Nicotinamide N-methyltransferase)
- daf-4 (Cell surface receptor daf-4;Serine/threonine-protein kinase receptor;receptor protein serine/threonine kinase)
- sqst-1 (ZZ-type domain-containing protein)
